Organism: Homo sapiens
Source: miEAA, miRTarBase mature

microRNAs (61):
- hsa-miR-942-5p
- hsa-miR-544a
- hsa-miR-211-5p
- hsa-miR-6873-3p
- hsa-miR-3606-3p
- hsa-miR-2276-3p
- hsa-miR-513a-3p
- hsa-miR-605-5p
- hsa-miR-548x-5p
- hsa-miR-4446-5p
- hsa-miR-4282
- hsa-miR-4778-3p
- hsa-miR-5006-3p
- hsa-miR-6833-3p
- hsa-miR-204-5p
- hsa-miR-548f-5p
- hsa-miR-188-5p
- hsa-miR-6868-3p
- hsa-miR-6817-3p
- hsa-miR-599
- hsa-miR-4659a-3p
- hsa-miR-623
- hsa-miR-5088-3p
- hsa-miR-7110-3p
- hsa-miR-627-3p
- hsa-miR-513c-3p
- hsa-miR-8063
- hsa-miR-4768-5p
- hsa-miR-4503
- hsa-miR-548aw
- hsa-miR-548aj-5p
- hsa-miR-6875-3p
- hsa-miR-1236-3p
- hsa-miR-6739-3p
- hsa-miR-1237-3p
- hsa-miR-4698
- hsa-miR-6792-5p
- hsa-miR-3161
- hsa-miR-6866-3p
- hsa-miR-8083
- hsa-miR-4668-3p
- hsa-miR-6515-3p
- hsa-miR-4759
- hsa-miR-3163
- hsa-miR-3169
- hsa-miR-3182
- hsa-miR-375-3p
- hsa-miR-4652-3p
- hsa-miR-4273
- hsa-miR-3117-3p
- hsa-miR-4677-5p
- hsa-miR-539-5p
- hsa-miR-7156-5p
- hsa-miR-1248
- hsa-miR-3124-3p
- hsa-miR-548c-3p
- hsa-miR-4659b-3p
- hsa-miR-1468-3p
- hsa-miR-4772-3p
- hsa-miR-4755-5p
- hsa-miR-548g-5p

microRNA set: SPOP
